SAP30 (Sin3A associated protein 30) (part 2 of 6)
Homo sapiens, GTRD 20.06

Method: at least one ChIP-seq meta-cluster of the factor in the promoter, -1000 to +100 bp from the transcription start site

Bound genes, continued:
CDR2-DT, CDR2L, CDS1, CDT1, CDV3, CDYL, CEACAM21, CEBPA, CEBPA-DT, CEBPB-AS1, CEBPG, CEBPZ, CECR3, CELF1, CELF2, CELF3, CELF4, CELF5, CELF6, CELSR1, CELSR2, CEMIP, CEMIP2, CEMP1, CENPA,
CENPBD1P, CENPF, CENPH, CENPK, CENPM, CENPN, CENPO, CENPP, CENPQ, CENPS, CENPS-CORT, CENPT, CENPU, CENPW, CENPX, CEP104, CEP112, CEP120, CEP126, CEP128, CEP131, CEP135, CEP15, CEP152, CEP162,
CEP164, CEP170, CEP19, CEP192, CEP20, CEP250, CEP290, CEP295, CEP295NL, CEP350, CEP43, CEP44, CEP55, CEP57, CEP57L1, CEP63, CEP68, CEP70, CEP76, CEP83, CEP83-DT, CEP85, CEP85L, CEP89, CEP95,
CEP97, CEPT1, CER1, CERK, CERS2, CERS5, CERS6, CERT1, CES2, CES3, CETN1, CETN2, CETN3, CETN3-AS1, CFAP107, CFAP119, CFAP144, CFAP157, CFAP161, CFAP184, CFAP20, CFAP206, CFAP20DC, CFAP20DC-AS1, CFAP210,
CFAP221, CFAP251, CFAP263, CFAP276, CFAP298, CFAP298-TCP10L, CFAP299, CFAP36, CFAP410, CFAP418, CFAP43, CFAP44, CFAP45, CFAP47, CFAP53, CFAP54, CFAP57, CFAP58-DT, CFAP61, CFAP65, CFAP68, CFAP69, CFAP70, CFAP73, CFAP74,
CFAP77, CFAP90, CFAP95, CFAP95-DT, CFAP96, CFAP97, CFAP99, CFB, CFDP1, CFL1, CFL1P1, CFL2, CFLAR, CFLAR-AS1, CFTR, CGAS, CGB7, CGGBP1, CGNL1, CGRRF1, CH25H, CHAC1, CHAC2, CHAF1A, CHAF1B,
CHAMP1, CHAT, CHCHD10, CHCHD2, CHCHD2P1, CHCHD4, CHCHD5, CHCHD6, CHCHD7, CHCT1, CHD1, CHD1L, CHD2, CHD4, CHD5, CHD6, CHD7, CHD8, CHD9, CHDH, CHEK1, CHEK2, CHERP, CHFR, CHI3L2,
CHIC2, CHID1, CHILL1, CHKA, CHKB, CHKB-CPT1B, CHKB-DT, CHL1, CHLSN, CHM, CHML, CHMP1A, CHMP1B2P, CHMP2A, CHMP2B, CHMP3, CHMP4A, CHMP5, CHMP6, CHMP7, CHN1, CHN2, CHORDC1, CHP1, CHPF,
CHPT1, CHRAC1, CHRD, CHRM3, CHRNA1, CHRNA4, CHRNA5, CHRNB1, CHRNB2, CHRNB4, CHRNE, CHRNG, CHROMR, CHST10, CHST11, CHST12, CHST14, CHST15, CHST2, CHST3, CHST4, CHST6, CHST8, CHSY1, CHTF18,
CHTF8, CHTOP, CHURC1, CHURC1-FNTB, CIAO1, CIAO2A, CIAO2B, CIAPIN1, CIART, CIB2, CIBAR1, CIBAR1-DT, CIC, CIDEA, CIDECP1, CILK1, CIMAP3, CIMIP1, CIMIP5, CIMIP6, CINP, CIP2A, CIPC, CIRBP, CIRSR,
CISD1, CISD2, CISD3, CISH, CISTR, CIT, CITED1, CIZ1, CKAP2, CKAP2L, CKAP4, CKAP5, CKB, CKLF, CKLF-CMTM1, CKMT2-AS1, CKS1B, CKS2, CLASP1, CLASP2, CLASRP, CLBA1, CLCF1, CLCN2, CLCN3,
CLCN5, CLCN6, CLCN7, CLCNKB, CLDN12, CLDN14-AS1, CLDN16, CLDN23, CLDN3, CLDN4, CLDN6, CLDN7, CLDND1-AS1, CLDND2, CLEC16A, CLEC4D, CLEC4M, CLEC4OP, CLGN, CLHC1, CLIC1, CLIC2, CLIC3, CLIC4, CLIP1,
CLIP2, CLIP3, CLK1, CLK2, CLK3, CLMN, CLMP, CLN3, CLN5, CLN6, CLN8, CLN8-AS1, CLNK, CLNS1A, CLOCK, CLP1, CLPB, CLPP, CLPTM1, CLPTM1L, CLPX, CLSPN, CLSTN1, CLSTN3, CLTA,
CLTC, CLTCL1, CLU, CLUH, CLUHP3, CLUL1, CLVS2, CLXN, CLYBL, CMBL, CMC1, CMC2, CMC4, CMIP, CMKLR2, CMPK1, CMPK2, CMTM3, CMTM4, CMTM8, CMTR1, CMTR2, CNBD2, CNBP, CNDP2,
CNEP1R1, CNGA1, CNGA3, CNGA4, CNIH1, CNIH2, CNIH3, CNIH4, CNKSR1, CNKSR2, CNMD, CNN1, CNN2, CNN3, CNNM2, CNNM3, CNNM4, CNOT1, CNOT10, CNOT11, CNOT12, CNOT2, CNOT3, CNOT4, CNOT6L,
CNOT7, CNOT8, CNOT9, CNP, CNPPD1, CNPY2, CNPY3, CNPY4, CNRIP1, CNST, CNTD1, CNTFR, CNTFR-AS1, CNTN1, CNTN2, CNTN5, CNTNAP1, CNTNAP2, CNTRL, CNTROB, COA1, COA3, COA4, COA5, COA6,
COA6-AS1, COA7, COA8, COASY, COBL, COBLL1, COCH, COG1, COG2, COG3, COG4, COG5, COG6, COG7, COG8, COIL, COL11A1, COL13A1, COL15A1, COL16A1, COL18A1, COL19A1, COL1A1, COL21A1, COL22A1,
COL24A1, COL25A1, COL25A1-DT, COL2A1, COL4A2, COL4A3, COL5A1, COL6A1, COL6A4P1, COL7A1, COL8A1, COL8A2, COL9A1, COL9A3, COLCA1, COLGALT1, COLGALT2, COMMD1, COMMD10, COMMD2, COMMD3, COMMD3-BMI1, COMMD4, COMMD6, COMMD7,
COMMD8, COMMD9, COMTD1, COP1, COPA, COPB1, COPB2, COPB2-DT, COPE, COPG1, COPG2, COPRS, COPS2, COPS3, COPS4, COPS5, COPS7A, COPS7B, COPS8, COPS8-DT, COPS9, COPZ1, COPZ2, COQ10A, COQ10B,
COQ4, COQ5, COQ6, COQ7, COQ7-DT, COQ8A, COQ8B, COQ9, CORO1A, CORO1B, CORO1C, CORO2A, CORO2B, CORO6, CORO7, CORO7-PAM16, COTL1, COX10, COX10-DT, COX11, COX14, COX15, COX16, COX17, COX19,
COX20, COX4I1, COX5B, COX6A1, COX6B1, COX6C, COX7A1, COX7A2, COX7A2L, COX8A, COX8CP1, COXFA4, COXFA4L2, CPA3, CPAMD8, CPAP, CPB2-AS1, CPD, CPEB1, CPEB1-AS1, CPEB2, CPEB2-DT, CPEB3, CPEB4, CPED1,
CPLANE1, CPLANE2, CPLX1, CPLX2, CPNE1, CPNE2, CPNE3, CPNE5, CPNE7, CPNE9, CPOX, CPQ, CPS1, CPSF2, CPSF3, CPSF4, CPSF4L, CPSF7, CPT1A, CPT1B, CPT1C, CPT2, CPTP, CPVL, CPXM1,
CR559946.1, CRABP2, CRACD, CRACR2A, CRACR2B, CRADD, CRAMP1, CRAT, CRB2, CRB3, CRBN, CRCP, CREB1, CREB3, CREB3L1, CREB3L2, CREB3L2-AS1, CREB3L4, CREBBP, CREBL2, CREBRF, CREBZF, CREG1, CRELD1, CRELD2,
CREM, CRHBP, CRIM1, CRIM1-DT, CRIP1, CRIP2, CRIP3, CRIPT, CRIPTO, CRISP1, CRISPLD1, CRK, CRKL, CRLS1, CRMP1, CRNKL1, CROCCP2, CROCCP3, CROT, CRPPA, CRTAP, CRTC2, CRTC3, CRTC3-AS1, CRX,
CRY1, CRY2, CRYBA2, CRYBG1, CRYBG2, CRYBG3, CRYGEP, CRYL1, CRYZ, CRYZL1, CS, CSAD, CSAG4, CSE1L, CSE1L-DT, CSF1R, CSF3R, CSGALNACT1, CSGALNACT2, CSGALNACT2-DT, CSK, CSKMT, CSMD1, CSMD2, CSN1S1,
CSNK1A1, CSNK1D, CSNK1E, CSNK1G1, CSNK1G2, CSNK2A1, CSNK2A2, CSNK2B, CSPG5, CSPP1, CSRNP1, CSRNP2, CSRNP3, CSTF1, CSTF2, CSTF2T, CSTF3, CSTF3-DT, CSTPP1, CT75, CTAGE7P, CTB-30L5.1, CTBP2, CTBS, CTC1,
CTCF, CTCFL, CTDNEP1, CTDP1, CTDP1-DT, CTDSP1, CTDSP2, CTDSPL2, CTF1, CTH, CTIF, CTNNA1, CTNNA1-AS1, CTNNA2, CTNNAL1, CTNNB1, CTNNBIP1, CTNNBL1, CTNND1, CTNND2, CTNS, CTPS1, CTPS2, CTR9, CTSA,
CTSB, CTSC, CTSD, CTSF, CTSL, CTSS, CTSV, CTTN, CTTNBP2, CTTNBP2NL, CTU1, CTU2, CTXN1, CTXN2, CUEDC1, CUEDC2, CUL1, CUL2, CUL3, CUL4A, CUL4B, CUL5, CUL9, CUTA, CUTC,
CUX1, CWC15, CWC22, CWC27, CWF19L1, CWF19L2, CXCL16, CXCL2, CXCL3, CXCL6, CXCR2, CXCR4, CXorf38, CXorf58, CXXC1, CXXC4, CXXC4-AS1, CXXC5, CXXC5-AS1, CYB561, CYB561A3, CYB561D1, CYB561D2, CYB5A, CYB5B,
CYB5D1, CYB5D2, CYB5R1, CYB5R2, CYB5R4, CYB5R5, CYBA, CYBC1, CYBRD1, CYC1, CYCS, CYCSP55, CYFIP2, CYGB, CYLD, CYLD-AS1, CYP17A1, CYP1A1, CYP26A1, CYP27C1, CYP2R1, CYP2S1, CYP2U1, CYP39A1, CYP46A1,
CYP4B1, CYP4V2, CYP51A1, CYP51A1-AS1, CYREN, CYRIB, CYSTM1, CYTH1, CYTH2, CYTOR, CZIB, CZIB-DT, DAAM1, DAB1, DAB2, DACH2, DACT3, DACT3-AS1, DAD1, DAG1, DAGLB, DALRD3, DANCR, DAND5, DAP,
DAP-DT, DAP3, DAPK1, DAPK2, DAPK2-AS1, DAPK3, DARS1, DARS1-AS1, DAXX, DAZAP1, DAZAP2, DBF4B, DBI, DBIL5P, DBN1, DBNDD2, DBNL, DBP, DBR1, DBT, DBX2, DCAF10, DCAF11, DCAF12, DCAF13,
DCAF15, DCAF16, DCAF17, DCAF4, DCAF5, DCAF6, DCAF7, DCAF8, DCAKD, DCBLD1, DCBLD2, DCDC1, DCDC2C, DCHS2, DCK, DCLK1, DCLK3, DCLRE1A, DCLRE1B, DCLRE1C, DCP1B, DCP2, DCPH1, DCTD, DCTN1,
DCTN3, DCTN4, DCTN5, DCTN6, DCTN6-DT, DCTPP1, DCUN1D2, DCUN1D3, DCUN1D4, DCUN1D5, DCX, DCXR, DCXR-DT, DDAH2, DDB1, DDHD2, DDI2, DDIAS, DDIT3, DDIT4, DDIT4L, DDIT4L-AS1, DDN, DDR1, DDX10,
DDX11, DDX11-AS1, DDX17, DDX18, DDX19A, DDX19A-DT, DDX19B, DDX21, DDX23, DDX24, DDX25, DDX27, DDX28, DDX31, DDX39A, DDX39B, DDX3X, DDX41, DDX42, DDX46, DDX49, DDX5, DDX50, DDX51, DDX52,
DDX54, DDX55, DDX56, DDX59, DDX59-AS1, DDX6, DDX60, DDX60L, DEAF1, DECR2, DEDD, DEDD2, DEF6, DEF8, DEGS2, DEK, DELE1, DEMA1, DENND10, DENND11, DENND1A, DENND1B, DENND1C, DENND2B, DENND2C,
DENND2D, DENND3, DENND3-AS1, DENND4A, DENND4B, DENND4C, DENND5A, DENND5B, DENND5B-AS1, DENND6A, DENND6A-DT, DENND6B, DENR, DEPDC1, DEPDC1-AS1, DEPDC1B, DEPDC4, DEPDC5, DEPDC7, DEPP1, DERA, DERL1, DERL2, DERL3, DESI1,
DET1, DEUP1, DEXI, DFFA, DFFB, DGAT1, DGCR2, DGCR6L, DGCR8, DGKA, DGKB, DGKD, DGKE, DGKG, DGKH, DGKI, DGKK, DGKQ, DGKZ, DGLUCY, DGUOK, DGUOK-AS1, DHCR24, DHCR7, DHCR7-DT,
DHDDS, DHDH, DHFR, DHFR2, DHH-AS1, DHODH, DHPS, DHRS1, DHRS12, DHRS13, DHRS3, DHRS4, DHRS4-AS1, DHRS7, DHRS7B, DHRS9, DHTKD1, DHX16, DHX29, DHX30, DHX32, DHX33, DHX34, DHX35, DHX36,
DHX37, DHX38, DHX57, DHX58, DHX8, DHX9, DIABLO, DIAPH1, DIAPH3, DICER1, DICER1-AS1, DIDO1, DIMT1, DIP2A, DIPK1A, DIPK1B, DIPK2A, DIS3, DIS3L, DIS3L-AS1, DIS3L2, DISP1, DISP2, DIXDC1, DKC1,
DKFZP434A062, DKK1, DKKL1, DLAT, DLC1, DLD, DLEC1, DLEU2, DLG1, DLG1-AS1, DLG2, DLG3, DLG3-AS1, DLG4, DLG5, DLGAP1, DLGAP1-AS3, DLGAP1-AS6, DLGAP4, DLGAP4-AS1, DLGAP5, DLK2, DLL1, DLL3, DLL4,
DLST, DLX1, DLX2, DLX2-DT, DLX4, DLX5, DMAC2, DMAP1, DMC1, DMGDH, DMKN, DMPK, DMRTA1, DMTF1, DMTF1-AS1, DMTN, DMWD, DMXL1, DMXL2, DNA2, DNAAF1, DNAAF10, DNAAF11, DNAAF19, DNAAF2,
DNAAF3, DNAAF4, DNAAF4-CCPG1, DNAAF5, DNAAF6, DNAAF8, DNAAF9, DNAH1, DNAH10, DNAH11, DNAH12, DNAH14, DNAH2, DNAH3, DNAH5, DNAH6, DNAH7, DNAH9, DNAI1, DNAI2, DNAI3, DNAI4, DNAI7, DNAJA1, DNAJA2,
DNAJA2-DT, DNAJA3, DNAJB1, DNAJB11, DNAJB12, DNAJB13, DNAJB14, DNAJB4, DNAJB5, DNAJB5-DT, DNAJB6, DNAJC1, DNAJC10, DNAJC11, DNAJC13, DNAJC14, DNAJC16, DNAJC17, DNAJC19, DNAJC2, DNAJC21, DNAJC22, DNAJC24, DNAJC25, DNAJC25-GNG10,
DNAJC27, DNAJC27-AS1, DNAJC28, DNAJC3, DNAJC3-DT, DNAJC30, DNAJC4, DNAJC5, DNAJC6, DNAJC7, DNAJC8, DNAJC9, DNAJC9-AS1, DNAL1, DNASE1, DNASE1L1, DNASE2, DNASE2B, DNER, DNHD1, DNLZ, DNM1, DNM1L, DNM2, DNM3,
DNMT1, DNMT3A, DNMT3B, DNPEP, DNPEP-AS1, DNTTIP1, DNTTIP2, DOC2A, DOCK11, DOCK2, DOCK3, DOCK4, DOCK5, DOCK7, DOCK7-DT, DOCK9, DOHH, DOK1, DOK4, DOK6, DOLK, DOLPP1, DONSON, DOP1A, DORIP1,
DPAGT1, DPCD, DPEP1, DPF1, DPF3, DPH1, DPH2, DPH3, DPH5, DPH5-DT, DPH6, DPH6-DT, DPH7, DPM1, DPM3, DPP3, DPP4, DPP7, DPP8, DPP9, DPPA3P7, DPPA4, DPY19L2P1, DPY19L2P4, DPY19L3,
DPY19L3-DT, DPY19L4, DPY30, DPYD, DPYSL2, DPYSL3, DPYSL5, DR1, DRAM1, DRAM2, DRAP1, DRAXIN, DRC1, DRC10, DRC2, DRC3, DRC4, DRC7, DRC8, DRC9, DRD1, DRD3, DRG1, DRG2, DRGX,
DROSHA, DSC2, DSCAM, DSCAM-AS1, DSCAML1, DSCC1, DSCR8, DSCR9, DSE, DSEL, DSEL-AS1, DSN1, DSP, DST, DSTN, DSTYK, DTL, DTNA, DTNBP1, DTWD1, DTWD2, DTX1, DTX3, DTX4, DTYMK,
DUBR, DUS1L, DUS2, DUS3L, DUS4L, DUSP10, DUSP11, DUSP12, DUSP14, DUSP15, DUSP16, DUSP18, DUSP19, DUSP2, DUSP22, DUSP23, DUSP26, DUSP28, DUSP29, DUSP3, DUSP4, DUSP5, DUSP7, DUSP9, DUT,
DUT-AS1, DUX4L17, DVL1, DVL2, DVL3, DXO, DYDC1, DYDC2, DYM, DYNC1H1, DYNC1I2, DYNC1LI1, DYNC1LI2-DT, DYNC2H1, DYNC2I1, DYNC2I2, DYNC2LI1, DYNLL1, DYNLL2, DYNLL2-DT, DYNLRB1, DYNLRB2, DYNLT1, DYNLT2B, DYNLT3,
DYRK1A, DYRK1B, DYRK2, DYRK3, DYRK4, DZANK1, DZIP1, DZIP3, E2F2, E2F3, E2F4, E2F5, E2F7, E2F8, EAF1, EAF2, EAPP, EARS2, EBAG9, EBF1, EBF2, EBF4, EBI3, EBLN3P, EBNA1BP2,
EBPL, ECD, ECE1, ECE2, ECEL1, ECH1, ECHDC1, ECHDC2, ECHDC3, ECI1, ECI2, ECI2-DT, ECM1, ECPAS, ECSIT, ECT2, EDARADD, EDC3, EDDM13, EDEM1, EDEM3, EDF1, EDN1, EDNRA, EDNRB,
EDRF1, EDRF1-DT, EEA1, EED, EEF1A1, EEF1A1P23, EEF1AKMT2, EEF1AKMT3, EEF1B2, EEF1B2P3, EEF1B2P5, EEF1D, EEF1E1, EEF1G, EEF2K, EEFSEC, EEIG1, EFCAB10, EFCAB11, EFCAB12, EFCAB14, EFCAB3, EFCAB5, EFCAB6, EFCAB6-DT,
EFCAB7, EFCC1, EFEMP1, EFEMP2, EFHB, EFHC1, EFHD1, EFHD2, EFL1, EFNA1, EFNA3, EFNA4, EFNA4-EFNA3, EFNA5, EFNB2, EFNB3, EFR3A, EFR3B, EFS, EFTUD2, EGF, EGFL7, EGLN1, EGLN2, EGLN3,
EGOT, EGR1, EGR2, EGR3, EHBP1, EHBP1L1, EHD1, EHD2, EHD4, EHMT1, EHMT2, EI24, EID2, EID2B, EIF1, EIF1AD, EIF1AY, EIF1B, EIF2A, EIF2AK1, EIF2AK3, EIF2AK3-DT, EIF2AK4, EIF2B1, EIF2B2,
EIF2B3, EIF2B4, EIF2B5, EIF2D, EIF2S1, EIF2S2, EIF2S3, EIF3A, EIF3B, EIF3D, EIF3E, EIF3F, EIF3G, EIF3H, EIF3I, EIF3J, EIF3J-DT, EIF3K, EIF3M, EIF4A1, EIF4A2, EIF4A3, EIF4B, EIF4E, EIF4E1B,
EIF4E2, EIF4E3, EIF4EBP1, EIF4EBP3, EIF4ENIF1, EIF4G1, EIF4G2, EIF4H, EIF5, EIF5A, EIF5B, EIF6, EIPR1, ELAC2, ELAPOR1, ELAPOR2, ELAVL1, ELAVL2, ELAVL3, ELF1, ELF2, ELF3, ELFN2, ELK1, ELK3,
ELK4, ELL, ELL2, ELL3, ELMO1, ELMO2, ELMO3, ELMOD1, ELMOD2, ELMOD3, ELOA, ELOA-AS1, ELOB, ELOC, ELOF1, ELOVL1, ELOVL2-AS1, ELOVL3, ELOVL4, ELOVL6, ELOVL7, ELP1, ELP2, ELP3, ELP4,
ELP5, ELP6, EMB, EMC1, EMC1-AS1, EMC10, EMC2, EMC3, EMC4, EMC6, EMC7, EMC8, EMC9, EMD, EME1, EME2, EMG1, EMG1-1, EMID1, EML2, EML2-AS1, EML3, EML4-AS1, EML6, EMP3,
EMSY, EMSY-DT, EMX1, EN1, ENAH, ENC1, ENDOV, ENKD1, ENKUR, ENO1, ENO1-AS1, ENO2, ENO3, ENO4, ENOPH1, ENOSF1, ENOX2, ENPP2, ENPP3, ENPP4, ENSA, ENSG00000004866, ENSG00000063587, ENSG00000064489, ENSG00000100101,
ENSG00000105793, ENSG00000105889, ENSG00000111780, ENSG00000111850, ENSG00000112541, ENSG00000115239, ENSG00000116957, ENSG00000119812, ENSG00000120709, ENSG00000124097, ENSG00000124224, ENSG00000124593, ENSG00000130703, ENSG00000133961, ENSG00000137843, ENSG00000139323, ENSG00000140650, ENSG00000141858, ENSG00000141979, ENSG00000142539, ENSG00000144455, ENSG00000144785, ENSG00000145075, ENSG00000145391, ENSG00000145979,
ENSG00000148362, ENSG00000149557, ENSG00000151327, ENSG00000151611, ENSG00000152926, ENSG00000156273, ENSG00000158169, ENSG00000158747, ENSG00000159216, ENSG00000159239, ENSG00000159712, ENSG00000163156, ENSG00000164053, ENSG00000166272, ENSG00000166748, ENSG00000166848, ENSG00000167774, ENSG00000167807, ENSG00000168129, ENSG00000169093, ENSG00000170919, ENSG00000171570, ENSG00000171714, ENSG00000174840, ENSG00000176222,
ENSG00000176654, ENSG00000176700, ENSG00000176912, ENSG00000176933, ENSG00000177337, ENSG00000177738, ENSG00000177822, ENSG00000178636, ENSG00000180385, ENSG00000181135, ENSG00000181222, ENSG00000182057, ENSG00000183308, ENSG00000183432, ENSG00000184012, ENSG00000184220, ENSG00000184414, ENSG00000185168, ENSG00000186047, ENSG00000186184, ENSG00000186301, ENSG00000186369, ENSG00000186448, ENSG00000186854, ENSG00000188002,
ENSG00000188185, ENSG00000188223, ENSG00000188365, ENSG00000196096, ENSG00000196295, ENSG00000196605, ENSG00000196741, ENSG00000196826, ENSG00000196951, ENSG00000197182, ENSG00000197536, ENSG00000197912, ENSG00000197943, ENSG00000198106, ENSG00000198211, ENSG00000198948, ENSG00000200084, ENSG00000200708, ENSG00000203321, ENSG00000203441, ENSG00000203497, ENSG00000203546, ENSG00000203709, ENSG00000203761, ENSG00000203804,
ENSG00000204055, ENSG00000204060, ENSG00000204121, ENSG00000204352, ENSG00000204685, ENSG00000205056, ENSG00000205534, ENSG00000205622, ENSG00000205794, ENSG00000205971, ENSG00000206145, ENSG00000206417, ENSG00000206828, ENSG00000211491, ENSG00000212127, ENSG00000212978, ENSG00000213108, ENSG00000213160, ENSG00000213204, ENSG00000213297, ENSG00000213310, ENSG00000213536, ENSG00000213711, ENSG00000213904, ENSG00000213985,
ENSG00000214106, ENSG00000214189, ENSG00000214347, ENSG00000214369, ENSG00000214439, ENSG00000214559, ENSG00000214646, ENSG00000214796, ENSG00000214826, ENSG00000214900, ENSG00000215067, ENSG00000215146, ENSG00000215154, ENSG00000215311, ENSG00000215447, ENSG00000215811, ENSG00000215838, ENSG00000215878, ENSG00000215905, ENSG00000216331, ENSG00000216775, ENSG00000217557, ENSG00000217801, ENSG00000217825, ENSG00000220378,
ENSG00000220412, ENSG00000220804, ENSG00000221031, ENSG00000221990, ENSG00000222024, ENSG00000223473, ENSG00000223478, ENSG00000223508, ENSG00000223513, ENSG00000223528, ENSG00000223546, ENSG00000223586, ENSG00000223624, ENSG00000223635, ENSG00000223653, ENSG00000223725, ENSG00000223734, ENSG00000223745, ENSG00000223791, ENSG00000223797, ENSG00000223799, ENSG00000223935, ENSG00000223982, ENSG00000224032, ENSG00000224043,
ENSG00000224086, ENSG00000224092, ENSG00000224157, ENSG00000224187, ENSG00000224235, ENSG00000224311, ENSG00000224318, ENSG00000224321, ENSG00000224358, ENSG00000224415, ENSG00000224418, ENSG00000224441, ENSG00000224465, ENSG00000224467, ENSG00000224505, ENSG00000224614, ENSG00000224616, ENSG00000224647, ENSG00000224702, ENSG00000224711, ENSG00000224713, ENSG00000224758, ENSG00000224786, ENSG00000224854, ENSG00000224886,
ENSG00000224897, ENSG00000224927, ENSG00000225046, ENSG00000225138, ENSG00000225165, ENSG00000225173, ENSG00000225194, ENSG00000225205, ENSG00000225302, ENSG00000225386, ENSG00000225387, ENSG00000225407, ENSG00000225446, ENSG00000225447, ENSG00000225475, ENSG00000225505, ENSG00000225506, ENSG00000225511, ENSG00000225513, ENSG00000225640, ENSG00000225670, ENSG00000225719, ENSG00000225727, ENSG00000225728, ENSG00000225741,
ENSG00000225742, ENSG00000225745, ENSG00000225746, ENSG00000225808, ENSG00000225850, ENSG00000225880, ENSG00000225975, ENSG00000225978, ENSG00000225979, ENSG00000225981, ENSG00000226045, ENSG00000226074, ENSG00000226149, ENSG00000226200, ENSG00000226314, ENSG00000226355, ENSG00000226396, ENSG00000226419, ENSG00000226435, ENSG00000226510, ENSG00000226553, ENSG00000226644, ENSG00000226756, ENSG00000226801, ENSG00000226803,
ENSG00000226808, ENSG00000226822, ENSG00000226853, ENSG00000226859, ENSG00000226864, ENSG00000226900, ENSG00000226945, ENSG00000227014, ENSG00000227028, ENSG00000227055, ENSG00000227245, ENSG00000227398, ENSG00000227492, ENSG00000227540, ENSG00000227543, ENSG00000227589, ENSG00000227666, ENSG00000227671, ENSG00000227775, ENSG00000227799, ENSG00000227803, ENSG00000227946, ENSG00000227959, ENSG00000228015, ENSG00000228043,
ENSG00000228065, ENSG00000228175, ENSG00000228201, ENSG00000228242, ENSG00000228265, ENSG00000228274, ENSG00000228275, ENSG00000228288, ENSG00000228293, ENSG00000228322, ENSG00000228323, ENSG00000228327, ENSG00000228328, ENSG00000228393, ENSG00000228404, ENSG00000228432, ENSG00000228459, ENSG00000228485, ENSG00000228506, ENSG00000228550, ENSG00000228624, ENSG00000228709, ENSG00000228737, ENSG00000228782, ENSG00000228790,
ENSG00000228791, ENSG00000228801, ENSG00000228835, ENSG00000228903, ENSG00000228948, ENSG00000228956, ENSG00000229016, ENSG00000229032, ENSG00000229048, ENSG00000229107, ENSG00000229155, ENSG00000229259, ENSG00000229273, ENSG00000229282, ENSG00000229388, ENSG00000229390, ENSG00000229407, ENSG00000229431, ENSG00000229497, ENSG00000229539, ENSG00000229582, ENSG00000229629, ENSG00000229666, ENSG00000229766, ENSG00000229782,
ENSG00000229862, ENSG00000229931, ENSG00000229947, ENSG00000229970, ENSG00000229988, ENSG00000230021, ENSG00000230084, ENSG00000230091, ENSG00000230119, ENSG00000230124, ENSG00000230137, ENSG00000230182, ENSG00000230185, ENSG00000230280, ENSG00000230310, ENSG00000230337, ENSG00000230400, ENSG00000230415, ENSG00000230427, ENSG00000230438, ENSG00000230457, ENSG00000230530, ENSG00000230533, ENSG00000230555, ENSG00000230617,
ENSG00000230658, ENSG00000230695, ENSG00000230703, ENSG00000230832, ENSG00000230866, ENSG00000230910, ENSG00000230955, ENSG00000231079, ENSG00000231150, ENSG00000231154, ENSG00000231160, ENSG00000231188, ENSG00000231294, ENSG00000231304, ENSG00000231409, ENSG00000231441, ENSG00000231468, ENSG00000231585, ENSG00000231646, ENSG00000231648, ENSG00000231703, ENSG00000231728, ENSG00000231770, ENSG00000231793, ENSG00000231856,
ENSG00000231881, ENSG00000231920, ENSG00000232022, ENSG00000232044, ENSG00000232046, ENSG00000232065, ENSG00000232098, ENSG00000232104, ENSG00000232202, ENSG00000232412, ENSG00000232504, ENSG00000232528, ENSG00000232599, ENSG00000232608, ENSG00000232633, ENSG00000232687, ENSG00000232727, ENSG00000232788, ENSG00000232873, ENSG00000232912, ENSG00000232958, ENSG00000233098, ENSG00000233170, ENSG00000233203, ENSG00000233246,
ENSG00000233255, ENSG00000233396, ENSG00000233483, ENSG00000233492, ENSG00000233509, ENSG00000233547, ENSG00000233639, ENSG00000233643, ENSG00000233672, ENSG00000233695, ENSG00000233723, ENSG00000233766, ENSG00000233797, ENSG00000233806, ENSG00000233825, ENSG00000233836, ENSG00000233854, ENSG00000233871, ENSG00000233885, ENSG00000233928, ENSG00000233937, ENSG00000233975, ENSG00000233995, ENSG00000234062, ENSG00000234076,
ENSG00000234142, ENSG00000234177, ENSG00000234261, ENSG00000234283, ENSG00000234315, ENSG00000234350, ENSG00000234494, ENSG00000234509, ENSG00000234636, ENSG00000234658, ENSG00000234690, ENSG00000234695, ENSG00000234724, ENSG00000234814, ENSG00000234832, ENSG00000234937, ENSG00000235035, ENSG00000235042, ENSG00000235051, ENSG00000235058, ENSG00000235079, ENSG00000235189, ENSG00000235214, ENSG00000235237, ENSG00000235280,
ENSG00000235319, ENSG00000235354, ENSG00000235363, ENSG00000235371, ENSG00000235415, ENSG00000235501, ENSG00000235510, ENSG00000235790, ENSG00000235808, ENSG00000235944, ENSG00000235988, ENSG00000236008, ENSG00000236021, ENSG00000236062, ENSG00000236118, ENSG00000236172, ENSG00000236180, ENSG00000236200, ENSG00000236208, ENSG00000236255, ENSG00000236269, ENSG00000236333, ENSG00000236352, ENSG00000236514, ENSG00000236519,
ENSG00000236643, ENSG00000236677, ENSG00000236691, ENSG00000236790, ENSG00000236822, ENSG00000236930, ENSG00000237004, ENSG00000237021, ENSG00000237054, ENSG00000237077, ENSG00000237173, ENSG00000237276, ENSG00000237298, ENSG00000237361, ENSG00000237436, ENSG00000237499, ENSG00000237669, ENSG00000237753, ENSG00000237786, ENSG00000237854, ENSG00000237882, ENSG00000237920, ENSG00000237923, ENSG00000237945, ENSG00000237978,
ENSG00000237980, ENSG00000238008, ENSG00000238045, ENSG00000238058, ENSG00000238123, ENSG00000238141, ENSG00000238221, ENSG00000238224, ENSG00000238259, ENSG00000238287, ENSG00000239293, ENSG00000239500, ENSG00000239569, ENSG00000239911, ENSG00000240050, ENSG00000240063, ENSG00000240454, ENSG00000240477, ENSG00000240524, ENSG00000240790, ENSG00000241030, ENSG00000241656, ENSG00000241859, ENSG00000242073, ENSG00000242163,
ENSG00000242337, ENSG00000242440, ENSG00000242759, ENSG00000242797, ENSG00000243024, ENSG00000243193, ENSG00000243225, ENSG00000243328, ENSG00000243347, ENSG00000243479, ENSG00000243491, ENSG00000243501, ENSG00000243705, ENSG00000244036, ENSG00000244065, ENSG00000244239, ENSG00000244273, ENSG00000244292, ENSG00000244295, ENSG00000244301, ENSG00000244479, ENSG00000244513, ENSG00000244560, ENSG00000244627, ENSG00000244879,
ENSG00000245059, ENSG00000245112, ENSG00000245281, ENSG00000245322, ENSG00000245330, ENSG00000245526, ENSG00000245552, ENSG00000245694, ENSG00000245750, ENSG00000245768, ENSG00000245904, ENSG00000245958, ENSG00000246250, ENSG00000246263, ENSG00000246323, ENSG00000246334, ENSG00000246627, ENSG00000246877, ENSG00000246889, ENSG00000246982, ENSG00000247199, ENSG00000247317, ENSG00000247324, ENSG00000247699, ENSG00000247735,
ENSG00000248050, ENSG00000248092, ENSG00000248101, ENSG00000248121, ENSG00000248161, ENSG00000248275, ENSG00000248334, ENSG00000248511, ENSG00000248564, ENSG00000248577, ENSG00000248668, ENSG00000248693, ENSG00000248727, ENSG00000248846, ENSG00000248873, ENSG00000248884, ENSG00000248903, ENSG00000248925, ENSG00000248993, ENSG00000248996, ENSG00000249013, ENSG00000249071, ENSG00000249085, ENSG00000249096, ENSG00000249141,
ENSG00000249152, ENSG00000249209, ENSG00000249240, ENSG00000249307, ENSG00000249330, ENSG00000249345, ENSG00000249353, ENSG00000249418, ENSG00000249433, ENSG00000249494, ENSG00000249519, ENSG00000249540, ENSG00000249572, ENSG00000249650, ENSG00000249673, ENSG00000249679, ENSG00000249773, ENSG00000249786, ENSG00000249898, ENSG00000249996, ENSG00000250027, ENSG00000250039, ENSG00000250061, ENSG00000250103, ENSG00000250159,
ENSG00000250222, ENSG00000250256, ENSG00000250299, ENSG00000250309, ENSG00000250432, ENSG00000250508, ENSG00000250519, ENSG00000250600, ENSG00000250622, ENSG00000250634, ENSG00000250636, ENSG00000250644, ENSG00000250740, ENSG00000250770, ENSG00000250850, ENSG00000250900, ENSG00000250938, ENSG00000250979, ENSG00000251015, ENSG00000251118, ENSG00000251131, ENSG00000251151, ENSG00000251161, ENSG00000251209, ENSG00000251261,
ENSG00000251279, ENSG00000251322, ENSG00000251396, ENSG00000251445, ENSG00000251450, ENSG00000251482, ENSG00000251535, ENSG00000251537, ENSG00000251569, ENSG00000251680, ENSG00000252139, ENSG00000252211, ENSG00000252839, ENSG00000253125, ENSG00000253133, ENSG00000253172, ENSG00000253261, ENSG00000253320, ENSG00000253379, ENSG00000253395, ENSG00000253438, ENSG00000253477, ENSG00000253483, ENSG00000253535, ENSG00000253549
